# synaptic vesicle fusion to presynaptic active zone membrane

Organism: Danio rerio
Source: Gene Ontology annotations
Aspect: biological process
Evidence codes: IBA biological aspect of ancestor

Fusion of the membrane of a synaptic vesicle with the presynaptic active zone membrane, thereby releasing its cargo neurotransmitters into the synaptic cleft.

Genes annotated directly: involved in, IBA (6):
- snap47 (synaptosome associated protein 47)
- snap23.1 (synaptosome associated protein 23.1)
- snap25a (synaptosome associated protein 25a)
- snap23.2 (synaptosome associated protein 23.2)
- snap29 (synaptosome associated protein 29)
- snap25b (synaptosome associated protein 25b)

Identifier: GO:0031629
Synonyms: synaptic vesicle fusion to pre-synaptic membrane; synaptic vesicle fusion to presynaptic membrane
Parent terms: is a synaptic vesicle membrane organization; is a vesicle fusion to plasma membrane; part of synaptic vesicle exocytosis
